HEPACAM (Homo sapiens): relations recorded in curated interaction databases

HEPACAM interacts with C1orf87 (IntAct/BioGRID) [PMID 28514442, 33961781]; KIF23 (BioGRID) [PMID 31586073]; MAPT (IntAct) [PMID 35063084]; TRIM67 (BioGRID) [PMID 36215168].
HEPACAM is in a complex with AQP4 (CORUM) [PMID 22328087]; ATP1B1 (CORUM) [PMID 22328087]; KCNJ10 (CORUM) [PMID 22328087]; MLC1 (CORUM) [PMID 22328087]; TRPV4 (CORUM) [PMID 22328087].